# FhlA iModulon

Organism: Escherichia coli K-12 MG1655
Source: iModulonDB, dataset precise815
Method: independent component analysis of an RNA expression compendium
Expression variance explained: 0.10%

Member genes:
- hydN (b2713): putative electron transport protein HydN [Energy production and conversion]
- hycF (b2720): formate hydrogenlyase subunit HycF [Energy production and conversion]
- hycE (b2721): formate hydrogenlyase subunit HycE [Energy production and conversion]
- hycD (b2722): formate hydrogenlyase subunit HycD [Energy production and conversion]
- hycC (b2723): formate hydrogenlyase subunit HycC [Energy production and conversion]
- hycB (b2724): formate hydrogenlyase subunit HycB [Energy production and conversion]
- hycA (b2725): regulator of the transcriptional regulator FhlA [Transcription]
- fdhF (b4079): formate dehydrogenase H [Energy production and conversion]

Regulator: RpoN and FhlA
Category: Carbon Metabolism
Overlap with the known regulon: precision 100%, recall 44%
